Gene list: decreased glomerular capillary number
Species: Mus musculus (genes given as human orthologs)
Database: Harmonizome dataset MPO Gene-Phenotype Associations
Description: reduced number of the small branching blood vessels in the kidney glomerulus that receives blood from the kidney afferent arterioles (Mammalian Phenotype Ontology, MP_0011359)
Link: http://www.informatics.jax.org/searches/Phat.cgi?id=MP:0011359
Set type: phenotype
Association: gene-phenotype associations from phenotyping studies of knockout mice
Measurement: association by various assays depending on phenotype

Genes (8):
- FBLN1 (fibulin 1)
- GDNF (glial cell derived neurotrophic factor)
- VEGFA (vascular endothelial growth factor A)
- FOXC2 (forkhead box C2)
- ITGA3 (integrin subunit alpha 3)
- PKHD1 (PKHD1 ciliary IPT domain containing fibrocystin/polyductin)
- RRM2B (ribonucleotide reductase regulatory TP53 inducible subunit M2B)
- PDGFRB (platelet derived growth factor receptor beta)
